congenital disorder of glycosylation, type 2v
Homo sapiens, GenCC gene-disease validity submissions

Identifier: MONDO:0030423

Genes (1):
- EDEM3 (ER degradation enhancing alpha-mannosidase like protein 3): strong (autosomal recessive, ClinGen) PMID:11375934 PMID:29784879; strong (autosomal recessive, Labcorp Genetics (formerly Invitae)) PMID:17499246 PMID:27920155; strong (autosomal recessive, G2P) PMID:34143952; strong (autosomal recessive, PanelApp Australia) PMID:34143952; 1 more
